Organism: Homo sapiens
Source: Enrichr library Phosphatase Substrates from DEPOD
Set type: substrates of a phosphatase
Resource: http://www.koehn.embl.de/depod/

Genes (9):
- JAK2 (Janus kinase 2)
- JAK3 (Janus kinase 3)
- JAK1 (Janus kinase 1)
- CD247 (CD247 molecule)
- TYK2 (tyrosine kinase 2)
- SKAP1 (src kinase associated phosphoprotein 1)
- LCK (LCK proto-oncogene, Src family tyrosine kinase)
- LYN (LYN proto-oncogene, Src family tyrosine kinase)
- FYN (FYN proto-oncogene, Src family tyrosine kinase)

Gene list: PTPRC
